hypoosmotic shock hypersensitive WBPhenotype:0000554
Caenorhabditis elegans, WormEnrichr library RNAi Phenotypes WormBase 2018

Set type: genes associated with a phenotype

Genes (14):
- asp-1 (Aspartic protease 1)
- asp-3 (Aspartic protease 3)
- srp-6 (Serpin domain-containing protein)
- cpr-1 (Gut-specific cysteine proteinase)
- cpz-2 (cathepsin X)
- clp-1 (Calpain clp-1)
- tra-3 (Calpain-5)
- asp-4 (Aspartic protease 4)
- bec-1 (Beclin homolog)
- cpr-3 (Cathepsin B-like cysteine proteinase 3)
- cpl-1 (Cathepsin L-like)
- cpr-6 (Cathepsin B-like cysteine proteinase 6)
- clp-10 (Calpain catalytic domain-containing protein)
- clp-9 (Calpain catalytic domain-containing protein;RanBP2-type domain-containing protein)
